NSD3
Homo sapiens, miEAA, miRTarBase mature

microRNAs (12):
- hsa-miR-196b-5p
- hsa-miR-301a-3p
- hsa-miR-375-3p
- hsa-miR-203a-3p
- hsa-miR-192-5p
- hsa-miR-155-5p
- hsa-miR-4635
- hsa-miR-526b-5p
- hsa-miR-10b-5p
- hsa-miR-21-5p
- hsa-miR-203b-3p
- hsa-miR-7158-3p
